# regulation of heterochromatin organization

Organism: Homo sapiens
Source: Gene Ontology annotations
Aspect: biological process
Evidence codes: IBA biological aspect of ancestor; IDA direct assay; IEA electronic annotation

Any process that modulates the frequency, rate, extent or location of heterochromatin organization.

Genes annotated directly (4):
- ASB7 (ankyrin repeat and SOCS box containing 7): involved in, IDA PMID:40440427; IBA
- CDK1 (cyclin dependent kinase 1): involved in, IDA PMID:40440427
- CDK2 (cyclin dependent kinase 2): involved in, IDA PMID:24728993
- CFDP1 (chromatin remodeling protein CFDP1): involved in, IEA

Further genes annotated to more specific terms (12):
- PHF2 (PHD finger protein 2)
- ERI1 (exoribonuclease 1)
- PHF8 (PHD finger protein 8)
- ELANE (elastase, neutrophil expressed)
- PADI4 (peptidyl arginine deiminase 4)
- DNMT3L (DNA methyltransferase 3 like)
- ERI2 (ERI1 exoribonuclease family member 2)
- KMT2A (lysine methyltransferase 2A)
- BAZ1A (bromodomain adjacent to zinc finger domain 1A)
- TPR (translocated promoter region, nuclear basket protein)
- ERI3 (ERI1 exoribonuclease family member 3)
- DYRK1A (dual specificity tyrosine phosphorylation regulated kinase 1A)

Identifier: GO:0120261
Parent terms: is a regulation of chromatin organization
Regulates: regulates heterochromatin organization
Child terms with annotated genes: regulation of heterochromatin formation (13); negative regulation of heterochromatin organization (10); positive regulation of heterochromatin organization (2)
